Organism: Homo sapiens
Source: Harmonizome dataset HPO Gene-Disease Associations
Set type: phenotype
Association: gene-phenotype associations by mapping disease genes to disease phenotypes
Measurement: association by data aggregation

Genes (56):
NIPBL, FBN1, HSPG2, PITX1, SHOX, SOX11, ORC6, NOG, GPC6, PRKAR1A, RAD21, KIF22, SKI, FLNA, SMC3, CHST3, RNU4ATAC, ARID1A, CHRNG, B3GALT6, FLNB, GDF5, B3GAT3, SMARCB1, IFITM5,
ORC4, SMC1A, CREBBP, SCARF2, GLI3, LRP4, FGFR3, ARID1B, ORC1, COL27A1, XYLT1, ATR, CDC6, ASXL1, CANT1, NOTCH2, CD96, SMARCA4, HDAC8, GSC, TNXB, SLC26A2, TBX15, EXT2, CDT1,
SMARCE1, ERCC1, ROR2, EXT1, WNT5A, ATP7A

Set: elbow dislocation
Dislocation of the distal humerus out of the elbow joint, where the radius, ulna, and humerus meet. (Human Phenotype Ontology, HP_0003042)
Link: http://compbio.charite.de/hpoweb/showterm?id=HP:0003042
